GO0051668 localization within membrane
Mus musculus, miEAA, miRWalk GO mature

microRNAs (2):
- mmu-miR-124-3p
- mmu-miR-7b-5p
